# Double-positive T cell, Thymus

Organism: Mus musculus
Source: CellMarker 2.0
Tissue: Thymus
Condition: normal

Marker genes (3):
- Cd4 (CD4 antigen): experiment (PMID 33771202)
- Cd8: experiment (PMID 33771202)
- Itm2a (integral membrane protein 2A): experiment (PMID 33771202)

Papers: Development of double-positive thymocytes at single-cell resolution. Genome medicine 2021 (PMID 33771202)
